Myopathy Superpanel (part 2 of 2)
Homo sapiens, PanelApp Australia gene panels (green: diagnostic grade; amber: borderline; red: low evidence)

Parent terms: is a Neurology and neurodevelopmental disorders

Genes on the panel, continued:
- KCNJ2: green, (monoallelic; Hypokalemic Periodic Paralysis, Type 2; Periodic paralysis) PMID:11371347 PMID:12796536
- IDUA: red, (biallelic; congenital myopathy MONDO:0019952) PMID:38982518
- TRDN: green, (biallelic; Ventricular tachycardia, catecholaminergic polymorphic, 5, with or without muscle weakness, MIM# 615441) PMID:28202702 PMID:30649896
- B3GALNT2: green, (biallelic; Muscular dystrophy-dystroglycanopathy (congenital with brain and eye anomalies, type A, 11, MIM# 615181; MONDO:0014071) PMID:23453667 PMID:33290285
- COQ8A: green, (biallelic; Coenzyme Q10 deficiency, primary, 4 MIM#612016) PMID:32337771
- MYL1: green, (biallelic; Myopathy, congenital, with fast-twitch (type II) fiber atrophy MIM#618414) PMID:30215711 PMID:40488356
- BBOX1: amber, (biallelic; Carnitine deficiency, MONDO:0017716, BBOX1-related) PMID:41022783
- DPM1: green, (unknown)
- TOR1AIP1: green, (biallelic; Muscular dystrophy, autosomal recessive, with rigid spine and distal joint contractures MIM#617072; Progeroid appearance) PMID:24856141 PMID:31299614
- HADHB: green, (biallelic; Trifunctional protein deficiency MIM#609015) PMID:25778941 PMID:30682426
- SLC4A10: green, (biallelic; Neurodevelopmental disorder with hypotonia and characteristic brain abnormalities, MIM# 620746)
- SNUPN: green, (biallelic; Muscular dystrophy, limb-girdle, autosomal recessive 29, MIM# 620793)
- SPTAN1 (spectrin alpha, non-erythrocytic 1): green, (monoallelic; distal myopathy MONDO:0018949) PMID:40023774
- ANXA11: amber, (monoallelic; Inclusion body myopathy and brain white matter abnormalities, MIM# 619733) PMID:34048612
- CSMD1: green, (biallelic; complex neurodevelopmental disorder MONDO:0100038)
- TRIM72: red, (biallelic; Limb girdle muscular dystrophy MONDO:0016971, TRIM72-related) PMID:40804694
- MTMR14 (myotubularin related protein 14): amber, (monoallelic; {Centronuclear myopathy, autosomal, modifier of} (MIM#160150)) PMID:20400459 PMID:20817957
- FAT1: red, (monoallelic; Facioscapulohumeral muscular dystrophy (MONDO:0001347), FAT1-related) PMID:25615407
- MYL2: green, (biallelic; Myopathy, myofibrillar, 12, infantile-onset, with cardiomyopathy (MIM#619424)) PMID:23365102 PMID:9673982
- MT-TD: green, (mitochondrial; Mitochondrial disease (MONDO:0044970), MT-TD-related) PMID:9811342 PMID:10488907
- SLC52A1: amber, (monoallelic; Maternal riboflavin deficiency	MONDO:0014013) PMID:37510312 PMID:29122468
- TWNK: green, (monoallelic; Progressive external ophthalmoplegia with mitochondrial DNA deletions, autosomal dominant 3 MIM#609286) PMID:20880070
- SGCA: green, (biallelic; Muscular dystrophy, limb-girdle, autosomal recessive 3 MIM#608099) PMID:27297959 PMID:26453141; (biallelic; Limb-girdle muscular dystrophy; Muscular dystrophy, limb-girdle, type 2D, 608099) PMID:30007747 PMID:9192266
- ALDOA: green, (biallelic; Glycogen storage disease XII 611881) PMID:8598869 PMID:25392908
- MYPN: green, (biallelic; Nemaline Myopathy (MIM#617336; MONDO:0018958)) PMID:28017374
- CASQ1: green, (monoallelic; Myopathy, vacuolar, with CASQ1 aggregates 616231) PMID:30258016; (monoallelic; Myopathy, vacuolar, with CASQ1 aggregates MIM#616231) PMID:30258016 | amber, (monoallelic; tubular aggregate myopathy MONDO:0008051) PMID:38982518 | red, (monoallelic; Myopathy, vacuolar, with CASQ1 aggregates, MIM# 616231)
- AARS2: green, (biallelic; Combined oxidative phosphorylation deficiency 8 MIM#614096) PMID:21549344 PMID:25058219
- CRYAB: amber, (monoallelic; Myopathy, myofibrillar, 2, MIM# 608810) PMID:32420686
- DOLK: green, (biallelic; DK1-CDG, MONDO:0012556; Congenital disorder of glycosylation, type Im, MIM# 610768) PMID:17273964 PMID:22242004
- TNNT3 (troponin T3, fast skeletal type): green, (biallelic; Nemaline myopathy MONDO:0018958) PMID:33977145 PMID:29266598
- AIFM1 (apoptosis inducing factor mitochondria associated 1): green, (x-linked; Combined oxidative phosphorylation deficiency 6 (COXPD6) (MIM#300816); Encephalamyopathy, Mitochondrial, X-Linked) PMID:20362274 PMID:22019070
- ACADVL: green, (biallelic; VLCAD deficiency 201475) PMID:9546340 PMID:24263034 | amber, (biallelic; VLCAD deficiency	201475) PMID:32558070
- HNRNPA2B1: green, (monoallelic; oculopharyngeal muscular dystrophy, MONDO:0008116, OMIM#620460) PMID:23455423 PMID:30279180
- POGLUT1: green, (biallelic; Muscular dystrophy, limb-girdle, autosomal recessive 21 (MIM#617232)) PMID:27807076 PMID:29034878 | amber, (biallelic; Muscular dystrophy, MONDO:0020121, POGLUT1-related) PMID:33861953
- COL4A1: amber, (monoallelic; Angiopathy, hereditary, with nephropathy, aneurysms, and muscle cramps MIM#611773; Brain small vessel disease with or without ocular anomalies MIM#175780) PMID:23065703 PMID:20818663 | red, (monoallelic; Recurrent rhabdomyolysis; infections) PMID:31540749
- COL6A3: green, (both monoallelic and biallelic (but biallelic mutations cause a more severe disease form); Bethlem myopathy 1 MIM#158810; Ullrich congenital muscular dystrophy 1 MIM#254090) PMID:20301676 PMID:26004199; (unknown)
- SMPX: green, (x-linked; Myopathy, distal, 7, adult-onset, X-linked, MIM# 301075) PMID:33974137
- VCP: green, (monoallelic; Inclusion body myopathy with early-onset Paget disease and frontotemporal dementia 1 167320)
- MATR3: green, (monoallelic; distal myopathy with vocal cord weakness MONDO:0018951) PMID:19344878 PMID:34659085
- DTNA: green, (monoallelic; Muscular dystrophy, MONDO:0020121, DTNA-related)
- TMEM43 (transmembrane protein 43): amber, (monoallelic; Emery-Dreifuss muscular dystrophy 7, autosomal dominant MONDO:0013677) PMID:21391237 PMID:30311943
- MAMDC2: amber, (monoallelic; Muscular Dystrophy MONDO:0020121, MAMDC2-related) PMID:37503746
- TANGO2: green, (biallelic; Metabolic encephalomyopathic crises, recurrent, with rhabdomyolysis, cardiac arrhythmias, and neurodegeneration, 616878) PMID:26805781
- DNAJB4: green, (biallelic; Congenital Myopathy 21 with early respiratory failure  (MIM#620326; MONDO:005336)) PMID:36264506; (both monoallelic and biallelic; distal myopathy MONDO:0018949; Myopathy, MONDO:0005336, DNAJB4-related) PMID:36512060 PMID:36264506
- AGK: green, (biallelic; Sengers Syndrome (MIM#212350; MONDO:0008922)) PMID:22284826
- POLG: green, (both monoallelic and biallelic; Mitochondrial DNA depletion syndrome 4B (MNGIE type) 613662; Mitochondrial recessive ataxia syndrome (includes SANDO and SCAE) 607459) PMID:30451971
- MT-TM: green, (mitochondrial; mitochondrial disease (MONDO:0044970), MT-TM-related) PMID:9633749 PMID:24711008
- FOXP3: red, (x-linked; congenital myopathy MONDO:0019952) PMID:38982518
- SMCHD1: green, (monoallelic; Facioscapulohumeral muscular dystrophy MONDO:0001347) PMID:20301616
- MYOD1: green, (biallelic; Congenital Myopathy 17 (MIM#618975)) PMID:26733463 PMID:31260566
- OBSCN: green, (biallelic; Rhabdomyolysis, MONDO:0005290, OBSCN-related)
- CAVIN1: green, (biallelic; Lipodystrophy, congenital generalized, type 4 (MIM#613327)) PMID:19726876 PMID:12116229
- LDHA: green, (biallelic; Glycogen storage disease XI, MIM# 612933) PMID:2334430 PMID:1959923
- JPH1: green, (biallelic; Congenital myopathy 25, MIM# 620964) PMID:39209426
- DNA2: green, (monoallelic; Progressive external ophthalmoplegia with mitochondrial DNA deletions, autosomal dominant 6 MIM#615156) PMID:31636600 PMID:23352259
- MT-TE: green, (mitochondrial; Mitochondrial disease (MONDO:0044970), MT-TE-related) PMID:8155739 PMID:21194154
- ETFA: green, (biallelic; Glutaric acidemia IIA 231680) PMID:21347544 PMID:1430199
- PGK1: green, (x-linked; Phosphoglycerate kinase 1 deficiency 300653; MONDO:0010392) PMID:6933565 PMID:1547346
- MT-TN: green, (mitochondrial; mitochondrial disease MONDO:0044970, MT-TN related)
- CACNB1 (calcium voltage-gated channel auxiliary subunit beta 1): amber, (biallelic; Congenital muscular dystrophy MONDO:0020121, CACNB1-related) PMID:41023410 | red, (?Malignant hyperthermia susceptibility) PMID:27832566 PMID:8943043; (unknown; Malignant hyperthermia susceptibility)
- FDX2: green, (biallelic; Mitochondrial myopathy, episodic, with optic atrophy and reversible leukoencephalopathy MIM#251900) PMID:24281368 PMID:30010796
- FXR1: green, (biallelic; Congenital myopathy 9B, proximal, with minicore lesions (MIM#618823; MONDO:0032937)) PMID:30770808 PMID:35393337
- ACAD9: green, (biallelic; Mitochondrial complex I deficiency due to ACAD9 deficiency 611126) PMID:30025539
- INPP5K (inositol polyphosphate-5-phosphatase K): green, (biallelic; Muscular dystrophy, congenital, with cataracts and intellectual disability MIM#617404) PMID:28190456 PMID:28190459
- DNMT3B: amber, (monoallelic; Facioscapulohumeral muscular dystrophy MONDO:0001347) PMID:27153398 PMID:33004076
- MYH2: green, (both monoallelic and biallelic (but biallelic mutations cause a more severe disease form); Myopathy, proximal, and ophthalmoplegia MONDO:0011577) PMID:20418530 PMID:15548556
- DNM2: green, (monoallelic; Autosomal dominant centronuclear myopathy MONDO:0008048) PMID:17932957 PMID:19122038; (monoallelic; autosomal dominant centronuclear myopathy MONDO:0008048) PMID:16227997 PMID:33458580
- MT-TC: amber, (mitochondrial; Mitochondrial disease (MONDO:0044970), MT-TC-related) PMID:8829635 PMID:9185178
- VMA21: green, (x-linked; Myopathy, X-linked, with excessive autophagy (MIM#310440)) PMID:27916343 PMID:25809233
- LPIN1: green, (biallelic; Myoglobinuria, acute recurrent, autosomal recessive        268200) PMID:22481384 PMID:28649549 | amber, (biallelic; Myoglobinuria, acute recurrent, autosomal recessive (MIM#268200)) PMID:28649549 PMID:18817903
- DAG1: green, (biallelic; Muscular dystrophy-dystroglycanopathy (congenital with brain and eye anomalies), type A, 9; Muscular dystrophy-dystroglycanopathy (limb-girdle), type C, 9, 6138) PMID:21388311 PMID:25934851; (biallelic; Muscular dystrophy-dystroglycanopathy (limb-girdle), type C, 9, 613818) PMID:21388311 PMID:25934851
- COL9A2: amber, (monoallelic; Epiphyseal dysplasia, multiple, 2	MIM#600204) PMID:20508815 PMID:20358595
- CAPN3: green, (both monoallelic and biallelic (but biallelic mutations cause a more severe disease form); Muscular dystrophy, limb-girdle, autosomal dominant 4, MIM# 618129; Muscular dystrophy, limb-girdle, autosomal recessive 1, MIM# 253600) PMID:31937337 PMID:28881388 | amber, (biallelic; Muscular dystrophy, limb-girdle, autosomal recessive 1	253600)
- EXOSC3 (exosome component 3): red, (biallelic; congenital myopathy MONDO:0019952) PMID:30025162 PMID:38982518
- SLC25A4: green, (biallelic; Mitochondrial DNA depletion syndrome 12B (cardiomyopathic type) AR MIM#615418) PMID:28823815
- KBTBD13: green, (monoallelic; Nemaline myopathy 6, autosomal dominant (MIM# 609273; MONDO:0012237)) PMID:21104864 PMID:11731279
- TNPO3: green, (monoallelic; Muscular dystrophy, limb-girdle, autosomal dominant 2, 608423) PMID:23667635 PMID:23543484
- COL6A2: green, (both monoallelic and biallelic (but biallelic mutations cause a more severe disease form); Bethlem myopathy 1 MIM#158810; Ullrich congenital muscular dystrophy 1 MIM#254090) PMID:20301676; (unknown)
- NEB: green, (biallelic; Nemaline Myopathy 2 (MIM#256030; MONDO: 0009725)) PMID:25205138; (both monoallelic and biallelic; autosomal dominant nebulin-related myopathy, MONDO:1010152) PMID:21724397 PMID:17525139
- YARS2: green, (biallelic; Myopathy, lactic acidosis, and sideroblastic anemia 2 MIM#613561) PMID:28395030
- UNC45B (unc-45 myosin chaperone B): green, (biallelic); (biallelic; Myofibrillar myopathy 11 (MIM#619178)) PMID:33217308 PMID:31852522
- C1QBP: green, (biallelic; Progressive external opthalmoplegia; mitochondrial myopathy) PMID:32652806 PMID:28942965
- ADSS1: green, (biallelic; adenylosuccinate synthetase-like 1-related distal myopathy MONDO:0018834) PMID:26506222 PMID:28268051; (biallelic; Nemaline myopathy MONDO:0018958) PMID:32646962
- HMBS: green, (monoallelic; Porphyria, acute intermittent MIM#176000) PMID:25389600 PMID:18647325
- KCNJ18: red, (monoallelic; Hypokalemic periodic paralysis; {Thyrotoxic periodic paralysis, susceptibility to, 2}, MIM# 613239) PMID:25882930 PMID:27178871
- TPM2: green, (monoallelic; Nemaline myopathy 4, autosomal dominant (MIM#609285)) PMID:17846275 PMID:23378224
- HSPB8: green, (monoallelic; Myopathy, myofibrillar, 13, with rimmed vacuoles, MIM# 621078; autosomal dominant distal axonal motor neuropathy-myofibrillar myopathy syndrome MONDO:0018773) PMID:32165108 PMID:26718575
- MT-TL2: green, (mitochondrial; Mitochondrial disease (MONDO:0044970), MT-TL2-related) PMID:8923013 PMID:12398839
- LARGE1: green, (unknown)
- PHKA1: green, (x-linked; Muscle glycogenosis, MIM# 300559) PMID:7874115 PMID:12825073
- TCAP: green, (biallelic; Muscular dystrophy, limb-girdle, type 2G, 601954) PMID:25055047 PMID:22029105 | red, (biallelic; Muscular dystrophy, limb-girdle, autosomal recessive 7 (MIM#601954)) PMID:25055047 PMID:22029105
- SCN4A: green, (both monoallelic and biallelic; Paramyotonia congenita, 168300; Myotonia congenita, atypical, acetazolamide-responsive, 608390) PMID:23801527 PMID:28779239; (monoallelic; Hyperkalemic Periodic Paralysis; Hypokalemic periodic paralysis, type 2, 613) PMID:8385748 PMID:11591859
- FAM111B: green, (monoallelic; Hereditary sclerosing poikiloderma with tendon and pulmonary involvement MONDO:0014310) PMID:27748098
- SGCG: green, (biallelic; Muscular dystrophy, limb-girdle, type 2C, 253700) PMID:30838351 PMID:25802879
- EPG5: green, (biallelic; Vici Syndrome (MONDO: 0009452; MIM#242840)) PMID:23222957
- COL12A1: green, (biallelic; Ullrich congenital muscular dystrophy 2 , MIM# 616470) PMID:24334604 PMID:28973083
- MT-TA: green, (mitochondrial; Mitochondrial disease (MONDO:0044970), MT-TA-related) PMID:11715067 PMID:17825557
- TNNC2: amber, (monoallelic; Congenital Myopathy 15 (MIM#62016)) PMID:33755597
- MT-TV: green, (mitochondrial; Mitochondrial disease (MONDO:0044970), MT-TV-related) PMID:9450773 PMID:12056939
- SQSTM1: amber, (monoallelic; myopathy, distal, with rimmed vacuoles MONDO:0014945; multisystem proteinopathy) PMID:29599744 PMID:26208961
- MT-TS1: green, (mitochondrial; Mitochondrial disease (MONDO:0044970), MT-TS1-related) PMID:7669057 PMID:9778262
- RFC4: green, (biallelic; Morimoto-Ryu-Malicdan neuromuscular syndrome, MIM# 621010)
- COL4A2: red, (monoallelic; Brain small vessel disease 2	614483) PMID:30315939
- MPDU1: green, (biallelic; Congenital disorder of glycosylation, type If, MIM# 609180; MPDU1-CDG, MONDO:0012211) PMID:11733564 PMID:11733556
- AMACR: red, (biallelic; rhabdomyolysis) PMID:20921516
- GFER: green, (biallelic; Myopathy, mitochondrial progressive, with congenital cataract and developmental delay (MIM#613076)) PMID:28155230 PMID:19409522
- ATP1A2 (ATPase Na+/K+ transporting subunit alpha 2): red, (monoallelic; Hypokalaemic periodic paralysis) PMID:30423015
- EMD: green, (x-linked; Emery-Dreifuss muscular dystrophy 1, X-linked 310300) PMID:21697856 PMID:31802929; (x-linked; Emery-Dreifuss muscular dystrophy 1, X-linked	310300) PMID:31802929
- SELENON: green, (biallelic; Muscular dystrophy, rigid spine, 1 (MIM#602771)) PMID:11528383
- POPDC1: green, (biallelic; Muscular dystrophy, limb-girdle, autosomal recessive 25 616812)
- MGME1: green, (biallelic; mitochondrial DNA depletion syndrome 11 MONDO:0014039) PMID:23313956 PMID:29572490
- ALG14: green, (biallelic; Myasthenic syndrome, congenital, 15, without tubular aggregates 616227; Intellectual developmental disorder with epilepsy, behavioral abnormalities, and coarse )
- PUS1: green, (biallelic; myopathy, lactic acidosis, and sideroblastic anemia 1 MONDO:0024553) PMID:25227147 PMID:17056637
- SCO2: green, (biallelic; cardioencephalomyopathy, fatal infantile, due to cytochrome c oxidase deficiency 1 MONDO:0011451) PMID:23719228
- SLC52A2: green, (biallelic; Brown-Vialetto-van Laere syndrome 2 MONDO:0013867) PMID:29193829 PMID:31868069
- TK2: green, (biallelic; Mitochondrial DNA depletion syndrome 2 (myopathic type), 609560) PMID:33457207
- FLNC (filamin C): green, (monoallelic; Cardiomyopathy, familial restrictive 5	617047; Myopathy, distal, 4	614065)
- POMGNT1: green, (biallelic; Muscular dystrophy-dystroglycanopathy (limb-girdle) type C, 8 MIM#618135) PMID:27391550 PMID:26908613; (unknown)
- AMPD1: red, (biallelic; Myopathy due to myoadenylate deaminase deficiency 615511; Rhabdomyolysis)
- SLC25A32: green, (biallelic; Exercise intolerance, riboflavin-responsive MONDO:0014795) PMID:26933868 PMID:35727412
- MT-TR: green, (mitochondrial; mitochondrial disease (MONDO:0044970), MT-TR-related) PMID:15286228 PMID:17588757
- MYBPC3: red, (biallelic; Cardiomyopathy with myopathy)
- MAP3K20: green, (biallelic; Centronuclear myopathy 6 with fiber-type disproportion (MIM#617760; MONDO:0054695)) PMID:27816943
- OPA1: green, (monoallelic; optic atrophy with or without deafness, ophthalmoplegia, myopathy, ataxia, and neuropathy MONDO:0007429) PMID:30165240 PMID:20301426 | red, (biallelic; congenital myopathy MONDO:0019952) PMID:38982518
- ASPH: amber, (monoallelic; Exertional heat illness; malignant hyperthermia susceptibility, MONDO:0018493, ASPH-related) PMID:35697689
- LDB3: green, (monoallelic; myofibrillar myopathy 4 MONDO:0012277) PMID:24668811 PMID:27546599
- MT-TP: green, (mitochondrial; Mitochondrial disease (MONDO:0044970), MT-TP-related) PMID:7689388 PMID:11196116
- RMND1: green, (biallelic; Combined oxidative phosphorylation defect type 11 MONDO:0013969) PMID:23022099 PMID:25604853
- ETFB: amber, (biallelic; Glutaric acidemia IIB 231680) PMID:12815589 PMID:7912128
- MYH3: red, (monoallelic; paresthesia; rhabdomyolysis) PMID:28779239
- POMT1: green, (unknown); (biallelic; Muscular dystrophy-dystroglycanopathy (congenital with brain and eye anomalies), type)
- SLC52A3: green, (biallelic; Brown-Vialetto-van Laere syndrome 1 MONDO:0024537) PMID:29193829 PMID:31868069
- MT-CO3: green, (mitochondrial; Mitochondrial disease MONDO:0044970, MT-CO3-related) PMID:20525945 PMID:11063732
- TMEM126B: green, (biallelic; mitochondrial complex 1 deficiency, nuclear type 29 MONDO:0032633) PMID:27374774 PMID:27374773
- KCNJ5: red, (monoallelic; Andersen-Tawil Syndrome; periodic muscle paralysis) PMID:24574546
- MT-ND5: green, (mitochondrial; Mitochondrial disease (MONDO:0044970), MT-ND5-related) PMID:17400793 PMID:11938446
- CIAO1: green, (biallelic; Multiple mitochondrial dysfunctions syndrome 10, MIM#620960) PMID:38411040 PMID:38196629
- ATP2A2: amber, (monoallelic; Congenital myopathy, MONDO:0019952, ATP2A2-related; {Rhabdomyolysis, susceptibility to, 2}, MIM# 621236) PMID:39970126
- KCNE3: red, (monoallelic; Periodic paralysis) PMID:14504341 PMID:11207363
- FHL1: green, (x-linked; Reducing body myopathy MONDO:0019948; X-linked Emery-Dreifuss muscular dystrophy MONDO:0010680) PMID:19716112 PMID:20186852; (x-linked; Reducing body myopathy, X-linked 1a, severe, infantile or early childhood onset, MIM# 300717) PMID:19716112 PMID:20186852
- PGAM2 (phosphoglycerate mutase 2): green, (biallelic; Glycogen storage disease X, MIM# 261670) PMID:8447317 PMID:34237446
- CLCN1: green, (both monoallelic and biallelic; Myotonia congenita, dominant, 160800; Hyperkalemic Periodic Paralysis) PMID:1379744 PMID:7981750
- GOLGA2: green, (biallelic; Developmental delay with hypotonia, myopathy, and brain abnormalities, MIM 620240) PMID:26742501
- PHKB (phosphorylase kinase regulatory subunit beta): red, (biallelic; Phosphorylase kinase deficiency of liver and muscle, autosomal recessive 261750) PMID:9215682 PMID:30397902
- TRIP4: green, (biallelic; ?Muscular dystrophy, congenital, Davignon-Chauveau type (MIM#617066)) PMID:27008887 PMID:31794073
- RRM2B: green, (both monoallelic and biallelic; Mitochondrial DNA depletion syndrome 8A (encephalomyopathic type with renal tubulopathy), 612075; Mitochondrial DNA depletion syndrome 8B (MNGIE type), 612075) PMID:32827185 PMID:24741716
- HNRNPA1 (heterogeneous nuclear ribonucleoprotein A1): green, (monoallelic; Myopathy, distal, 3, MIM# 610099; inclusion body myopathy with early-onset Paget disease with or without frontotemporal dementia 3 MONDO:0014179) PMID:23455423 PMID:27066560
- TSEN54: red, (biallelic; ?Pontocerebellar hypoplasia type 5 610204; Pontocerebellar hypoplasia type 4 225753) PMID:23177318
- DGUOK: green, (biallelic; Mitochondrial DNA depletion syndrome 3 (hepatocerebral type), MIM# 251880; Portal hypertension, noncirrhotic, 1, MIM# 617068) PMID:11687800 PMID:12874104
- GNE: green, (biallelic; Nonaka myopathy (MIM#605820)) PMID:22883483 PMID:20301439
- ACTN2 (actinin alpha 2): green, (monoallelic; Congenital Myopathy 8 (MIM#618654; MONDO: 0032852)) PMID:30701273; (monoallelic; Myopathy, distal, 6, adult onset MIM#618655; ACTN2-related cardiac and skeletal myopathy, MONDO:0700349) PMID:30900782 PMID:34170073
- HMGCR: green, (biallelic; autosomal recessive limb-girdle muscular dystrophy (MONDO:0015152), HMGCR-related) PMID:36745799
- MT-TT: green, (mitochondrial; Mitochondrial disease (MONDO:0044970), MT-TT-related) PMID:32083134 PMID:8769114
- B3GNT2: amber, (biallelic; Muscular dystrophy-dystroglycanopathy) PMID:23359570 PMID:23877401
- PABPN1: green, (both monoallelic and biallelic; oculopharyngeal muscular dystrophy MONDO:0008116) PMID:19080757 PMID:33805441
- GYG1: green, (biallelic; ?Glycogen storage disease XV 613507; Polyglucosan body myopathy 2 616199) PMID:25272951 PMID:26652229; (biallelic; Polyglucosan body myopathy 2, MIM# 616199; Glycogen storage disease XV , MIM# 613507) PMID:29422440 PMID:32477874
- PYGM: green, (biallelic; Glycogen storage disease V McArdle disease 232600 AR) PMID:32386344 | amber, (biallelic; McArdle disease (MIM#232600)) PMID:29143597 PMID:25914343
- HRAS (HRas proto-oncogene, GTPase): green, (monoallelic; Congenital myopathy with excess of muscle spindles (MIM#218040); Costello syndrome, congenital myopathy with excess of muscle spindles type (MIM#218040)) PMID:17412879
- POMT2: green, (unknown); (biallelic; Muscular dystrophy-dystroglycanopathy (congenital with brain and eye anomalies), type)
